Organism: Drosophila melanogaster
Source: Alliance of Genome Resources curated wild-type expression

Genes expressed here (3):
- tup (tailup): (embryonic stage 16, in situ reporter) PMID:12417636
- exex (extra-extra): (embryonic stage 16, immunohistochemistry) PMID:12417636
- eg (eagle): (embryonic stage 14, in situ reporter) PMID:12874131; (embryonic stage 15, in situ reporter) PMID:12874131; 5 more

Further genes annotated to more specific terms (8):
Crz, Ddc, en, hb, Kr, nub, ple, zfh2

Structure: larval EW neuron
Larval interneuron that is derived from neuroblast NB7-3. These are the Notch OFF cells born from the three GMCs produced by NB7-3 (Lee and Lundell, 2007). They are all primary neurons, since NB7-3 does not generate a secondary lineage (Lacin and Truman, 2016). There are usually three of these per hemineuromere from S2-A8, but only two are found in each mandibular (S1) hemineuromere (Rickert et al., 2018). They project contralaterally (Higashijima et al., 1996; Rickert et al., 2018).
Identifier: FBbt:00001582
Synonyms: 7-3I; lineage NB7-3 interneuron
Parent terms: is a Notch OFF hemilineage primary neuron; is a NB7-3 lineage neuron; is a larval interneuron; is a primary interneuron
Child terms with annotated genes: EW1 neuron (6); EW2 neuron (7); EW3 neuron (4)
